Ostrinia nubilalis: curated Gene Ontology annotations
Source: UniProt-GOA
Evidence codes: ISS sequence or structural similarity

cytochrome-c oxidase activity (molecular function, GO:0004129)
- COI (Cytochrome c oxidase subunit 1): enables, ISS

mitochondrial inner membrane (cellular component, GO:0005743)
- COI: located in, ISS
- MT-CYB (Cytochrome b): located in, ISS
